Organism: Homo sapiens
Source: ChEA3 tissue library, innate immunity
Content: genes co-expressed with the factor in samples of this tissue

Co-expressed genes (300):
ANTXR1, FBXL7, DCHS1, NLGN2, DKK3, KIRREL1, DDR1, EFS, TSPAN11, RND2, PLCG1, GJA1, NACAD, SOX2, MEX3A, SEMA5B, GLI2, MOXD1, NFATC4, B3GAT1, PTPRF, SLC22A17, EFNB2, MAGED1, SPARC,
SGCE, SALL2, CORO2B, CAP2, FMN2, MEIS3, PALM, CNTFR, SORBS2, ADAMTS7, B4GALNT4, LRRC4B, TMEM108, HEPH, ZNF423, CELSR2, MID1, DAB2IP, BOC, PLXNA2, MRC2, SYT11, PCBP4, ADGRG1, AMOTL1,
KIF1A, TTYH1, GOLGA2P7, PTK7, MLLT11, TAGLN3, PCDHB2, MMP15, C14orf132, CACNG4, DPYSL4, CADM4, ADGRB2, NCKAP1, DAG1, P3H4, SPEG, NKAIN1, CDH13, MDFI, JAM3, BCL9, EGFR, SGCB, PCDHGB6,
DNALI1, LLGL1, L1CAM, CHST3, CADM3, PAM, NFIX, TMEM200C, MAGED4, JAM2, DENND2B, BRSK1, APC2, ARHGEF25, LRP4, DBN1, PLXNB3, PCGF2, LYPD1, CRIP2, POU3F3, GRIK5, PODXL, DTX3, CLIP3,
PSRC1, CALD1, IGDCC4, PLS3, ELMOD1, CSDC2, CACNG7, ADGRL2, ZNF853, RHOBTB3, SDK1, AFAP1, CNN3, MTSS2, LZTS1, COL4A2, FKBP10, MAPK8IP1, RAB6B, SLAIN1, GLI3, SEPTIN3, COL4A5, EFNB3, SHROOM3,
ZIC4, TSPAN9, ROBO1, TUBB2A, MAGED4B, SV2A, ADCY6, ZNF532, VANGL2, DPYSL5, AUTS2, LRRN3, NFASC, FAM131B, COL5A2, SLIT1, FKBP9, SORCS2, DISP3, CHST10, NRCAM, CELF3, KIF3C, NES, PRICKLE2,
LAMB2, PAX3, CHN1, CACHD1, TUSC3, ITGB4, CNTNAP2, TFAP2B, PCDHB5, MYH10, TSPAN18, JPH4, PLXNB1, NOVA2, CRB2, CNIH2, LRRC55, NNAT, IFT140, TMEM132D, DLG5, TMEM59L, WWTR1, SEPTIN5, MCC,
SLC16A2, TUBB3, TJP1, KAZN, TENM3, GOLM1, YAP1, SMARCA1, WNT3, CELSR3, SNCAIP, DOK4, FGFR1, MN1, DZIP1, NECTIN3, DDAH1, PTPN21, TMEM132C, ABCA3, CRMP1, PNMA8A, DCLK2, ZNF521, TEAD1,
COL4A6, PARD3, REEP2, SLC10A4, KIF5A, MPP2, NUAK1, STMN3, BRSK2, PIANP, PDE9A, PXDNL, MAP4, TRO, ZEB1, SBK1, LMX1B, CTXN1, NYAP1, PTPN13, ZIC3, PLAT, MDK, SMO, PCDH10,
PCDHGB4, ENAH, ECE1, GPRC5B, CDH4, SEPTIN11, RCN1, NR2F2, KIAA1549L, MASP1, CDH2, SPTBN1, ST8SIA2, KCNQ2, FGF11, RGMA, POU3F2, LAMA2, PCDH18, UBE2QL1, PON2, PCDH7, PRSS12, DPP10, INHBB,
CCDC3, SEMA6D, FAT1, SEMA6C, GNG3, AP2B1, SOX9, WASF3, SHC2, GPRASP2, ADAMTSL1, LRRTM2, FSTL1, LDB2, RP5-1187M17.10, PLEKHG5, ALPK2, PCSK1N, CLSTN3, MMP16, SCRN1, APBB1, MEGF8, APLP1, LTBP1,
DAB1, FIGN, ZIC1, ABAT, LARP6, MCF2L, ZNF536, AGAP1, MPDZ, NDRG4, PTPRD, MTCL1, RAB11FIP3, APBA2, CLSTN1, TENM2, MAP6, SORBS1, OBSL1, EDIL3, MAGI1, FAM171A1, DENND2A, PDZRN3, VAT1L

Transcription factor: TEAD2 (TEA domain transcription factor 2)
